# titin binding (GO:0031432)

Organism: Mus musculus
Source: miEAA, GO Annotations indirect mature

microRNAs (11):
mmu-miR-24-3p, mmu-miR-344d-3p, mmu-miR-3470a, mmu-miR-410-3p, mmu-miR-146a-5p, mmu-miR-146a-3p, mmu-miR-30e-5p, mmu-miR-7b-5p, mmu-miR-1a-3p, mmu-miR-145a-5p, mmu-miR-344e-3p
